Organism: Schizosaccharomyces pombe
Source: Gene Ontology annotations
Aspect: biological process
Evidence codes: IC inferred by curator; IEA electronic annotation; TAS traceable author statement

Genes annotated directly (5):
- yta12 (m-AAA protease Yta12): involved in, TAS PMID:35820914
- mgr3 (TPR repeat-containing protein): involved in, TAS PMID:35820914
- yme1 (i-AAA protease Yme1): involved in, TAS PMID:35820914; IEA
- mdl1 (peptide-transporting ATPase): involved in, IC
- lon1 (Lon protease): involved in, TAS PMID:35820914; IEA

GO term: mitochondrial protein quality control
The chemical reactions and pathways resulting in the breakdown of misfolded proteins in the mitochondrion, which are targeted for degradation.
Identifier: GO:0141164
Parent terms: is a protein quality control for misfolded or incompletely synthesized proteins
